microRNA set: Spin4
Species: Mus musculus
Database: miEAA, NPInter mature

microRNAs (4):
- mmu-miR-132-3p
- mmu-miR-212-3p
- mmu-miR-294-3p
- mmu-miR-466l-3p
